# Ions Reabsorption Dysregulation in Nephrolithiasis

Organism: Homo sapiens
Source: Enrichr library Elsevier Pathway Collection
Set type: genes taking part in a curated pathway
Resource: http://www.transgene.ru/disease-pathways/

Genes (19):
SLC12A1, VDR, NHERF1, GNAS, KCNJ1, TCF3, CALCA, CYP27B1, SLC34A2, RAMP1, GNAQ, PTH1R, RXRB, CREB1, CASR, PTH, SLC34A1, CALCRL, SLC20A1
